Organism: Homo sapiens
Source: Harmonizome dataset GO Biological Process Annotations 2025
Set type: biological process
Association: gene-biological process associations from curated gene annotations
Measurement: association by literature curation

Genes (26):
- ABHD4 (abhydrolase domain containing 4, N-acyl phospholipase B)
- ALOX15 (arachidonate 15-lipoxygenase)
- CEPT1 (choline/ethanolamine phosphotransferase 1)
- CHKA (choline kinase alpha)
- CHKB (choline kinase beta)
- ETNK1 (ethanolamine kinase 1)
- ETNK2 (ethanolamine kinase 2)
- LPIN1 (lipin 1)
- NAAA (N-acylethanolamine acid amidase)
- NAPEPLD (N-acyl phosphatidylethanolamine phospholipase D)
- PCYT2 (phosphate cytidylyltransferase 2, ethanolamine)
- PISD (phosphatidylserine decarboxylase)
- PLA2G10 (phospholipase A2 group X)
- PLA2G15 (phospholipase A2 group XV)
- PLA2G2A (phospholipase A2 group IIA)
- PLA2G2D (phospholipase A2 group IID)
- PLA2G3 (phospholipase A2 group III)
- PLA2G4E (phospholipase A2 group IVE)
- PLA2G6 (phospholipase A2 group VI)
- PLAAT1 (phospholipase A and acyltransferase 1)
- PLAAT2 (phospholipase A and acyltransferase 2)
- PLAAT3 (phospholipase A and acyltransferase 3)
- PLAAT4 (phospholipase A and acyltransferase 4)
- PLAAT5 (phospholipase A and acyltransferase 5)
- PNPLA8 (patatin like domain 8, phospholipase A2)
- SELENOI (selenoprotein I)

Gene set: phosphatidylethanolamine metabolic process
The chemical reactions and pathways involving phosphatidylethanolamine, any of a class of glycerophospholipids in which a phosphatidyl group is esterified to the hydroxyl group of ethanolamine. It is a major structural phospholipid in mammalian systems. It tends to be more abundant than phosphatidylcholine in the internal membranes of the cell and is an abundant component of prokaryotic membranes. (Gene Ontology, GO_0046337)
Link: http://amigo.geneontology.org/amigo/term/GO:0046337
